transforming growth factor beta receptor activity
Danio rerio, Gene Ontology annotations

Combining with a transforming growth factor beta (TGFbeta) and transmitting the signal from one side of the membrane to the other to initiate a change in cell activity by catalysis of the reaction: ATP protein serine = ADP + protein serine phosphate, and ATP + protein threonine = ADP + protein threonine phosphate.

Identifier: GO:0005024
Synonyms: TGF-beta receptor activity; TGFbeta receptor activity; TGFbeta-activated receptor activity; TGFbetaR; transforming growth factor beta-activated receptor activity
Parent terms: is a transmembrane receptor protein serine/threonine kinase activity
Child terms with annotated genes: transforming growth factor beta receptor activity, type I (1); transforming growth factor beta receptor activity, type II (3)
Aspect: molecular function
Evidence codes: IBA biological aspect of ancestor; IDA direct assay

Genes annotated directly (3):
- bmpr2a (bone morphogenetic protein receptor type 2a): enables, IDA PMID:18222420; IBA
- eng (endoglin): enables, IBA
- tgfbr2l (transforming growth factor beta receptor-like): enables, IBA

Further genes annotated to more specific terms (3):
acvrl1 tgfbr2a tgfbr2b
